SC-596 (CCNA2)
Homo sapiens, Harmonizome dataset NURSA Protein Complexes

Set type: protein complex
Association: protein-protein complex associations by identification of protein in complex recovered using IP-MS
Measurement: protein complex by immuno-precipitation followed by mass spectrometry

Genes (229):
ACTG1, ACTG2, ADD1, ADD3, AIMP2, AKAP8L, ANKHD1-EIF4EBP3, ANKRD17, AP2B1, ARHGEF10, ARHGEF2, ASXL2, ATP6V1A, BAG3, C17orf75, C4B, CAD, CALB2, CCAR2, CCDC144A, CCDC148, CCT2, CCT3, CCT4, CCT5,
CCT6A, CCT7, CCT8, CDK3, CEP170, CLASP2, CLUH, CPSF6, CRYAA, DARS1, DCD, DDB1, DDX17, DDX20, DDX3Y, DES, DHX9, DNAJA1, DNAJA2, DNM2, DPM1, DSG1, EEF1A1, EEF1A2, EEF1E1,
EEF1G, EIF3F, EIF4A1, EIF4A2, EIF4A3, EIF4G1, EIF4G3, EPRS1, EXOSC6, FADD, FAM120A, FAM91A1, FASN, FHL3, FLACC1, FLYWCH2, FMNL3, FOXK1, GAPDH, GCN1, GEMIN4, GEMIN5, GOLGA1, GRB7, HDLBP,
HECTD1, HNRNPD, HNRNPK, HNRNPR, HNRNPU, HPS5, HSP90AA1, HSP90AB1, HSPA1B, HSPA1L, HSPA2, HSPA5, HSPA6, HSPA8, HSPB1, HSPD1, IARS1, IFT57, IGF2BP3, ILF3, IMPDH2, INA, INTS10, IPO5, IQGAP1,
KARS1, KDM4C, KIF11, KNSTRN, KPNB1, LDHA, LDHB, LUZP1, MAGED2, MAGT1, MAP7, MNT, MYH9, NDRG1, NFKBIB, NIBAN2, NPM1, NR3C1, NUCLEOLIN, NUDT21, NUFIP2, OXSR1, P4HB, PABPC1, PABPC3,
PABPC4, PARD3, PCBP1, PCBP2, PCBP3, PCMTD1, PDE3A, PFKP, PGAM2, PGK2, PHGDH, PIK3CG, PKD1L1, PKP3, PLIN3, PLOD3, POLD1, PRDX1, PRPH, PRRT3, PSMA3, PSMA4, PSMB1, PSMB2, PSMB4,
PSMB5, PSMB6, PSMC6, PUM1, RAB5C, RANBP17, RARS1, RAVER1, RBBP7, RCN1, RELA, RHBDD3, RIPOR1, RLIM, RPL10A, RPL11, RPL13A, RPL17, RPL19, RPL7, RPL8, RPLP0, RPLP2, RPS19, RPS3,
RPS4Y1, RRM2, RUVBL1, RUVBL2, SACK1H, SAR1A, SDCCAG8, SEC16A, SF3A1, SHANK2, SMN1, SNRPA1, SNRPD3, SPATS2, SRP14, SSBP4, SUPT6H, TCP1, TNKS, TNXB, TPI1, TRAFD1, TRIM21, TRIM28, TRIP13,
TTC7B, TTN, TUBA1A, TUBA1C, TUBA3E, TUBA4A, TUBB, TUBB2A, TUBB3, TUBB4B, TUBB6, TUBB7P, TUBG2, TXN, UBA52, URGCP, USP9X, VARS1, VIM, WRNIP1, XYLB, YBX1, YBX3, YTHDF2, YWHAE,
YWHAG, ZNF423, ZNF711, ZNRD2
